Coronary Vasospasm
Homo sapiens, Harmonizome dataset HuGE Navigator Gene-Phenotype Associations

Set type: phenotype
Association: gene-phenotype associations by automated GWAS curation
Measurement: genetic association by text-mining

Genes (47):
RHOB OPHN1 OTC ARHGEF1 VAV2 TRIO RHOA CHN2 MYO9B AKAP13 ARHGEF17 PLA2G7 ARHGEF6 TIAM1 PON1 MMP3 ARHGAP29 ARHGEF15 SOS1 ARHGEF9 DLC1 ARHGEF10L ARHGAP9 ARHGAP10 RHOC
RAC1 PLEKHG2 BCR NOS3 ARHGEF16 NGEF ARHGEF12 ARHGAP1 SGCD CYBA ITSN2 PREX1 ARHGEF2 MCF2L SOS2 IL6 ARHGEF38 ARHGEF3 GCCD3 VAV3 ARHGAP25 MYO9A
